GLI1 (Homo sapiens): relations recorded in MSigDB transcription factor motif sets

GLI1 has its expression controlled by AR; ATF1; ATF2; ATF3; CREB1; E4F1; EBF2; ESRRA; FOXO4; GATA1; JUN; LEF1; MAZ; MEIS1; MTF1; NKX2-1; NR1H3; PITX2; RORA; RXRB; SP1; TCF3; TFCP2; VDR; ZEB1.
GLI1 has its expression controlled by ZIC1; ZIC2; ZIC3.